# cyprodinil

Organism: Homo sapiens
Source: Harmonizome dataset CTD Gene-Chemical Interactions
Set type: chemical
Association: gene-chemical associations by manual literature curation
Measurement: association by literature curation

A member of the class of aminopyrimidine that is N-phenylpyrimidin-2-amine carrying additional cyclopropyl and methyl substituents at positions 4 and 6 respectively. A broad spectrum fungicide used to control a range of pathogens including Tapesia yallundae, Botrytis spp., Alternaria spp. and Rhynchospium secalis. Whilst it is a recognised irritant no serious human health concerns have been identified. It is moderately toxic to birds, most aquatic organisms and earthworms, but is not considered toxic to honeybees. (Chemical Entities of Biological Interest Ontology, CHEBI_4045)

Genes (8):
AHR, AR, ARNT, CYP1A1, H2AX, MAPK1, MAPK3, NR1I2

Link: http://ctdbase.org/detail.go?type=chem&acc=C108338
